Curated Gene Ontology annotations of one organism
Evidence codes: EXP inferred from experiment

cholate 12-alpha dehydrogenase (NADP+) activity (molecular function, GO:0047013)
- HMPREF0262_01073 (12alpha-hydroxysteroid dehydrogenase): enables, EXP PMID:2007406

Organism: Clostridium sp. ATCC 29733
